# RBPJ 21746931 ChIP-Seq IB4 Human

Organism: Homo sapiens
Source: Enrichr library ChEA 2022
Set type: target genes near binding peaks of a transcription factor in ChIP experiments
Resource: https://maayanlab.cloud/chea3/

Genes (1597):
TMEM222, RBM15, KCNA2, RUMY1, THUMPD2, SERTAD2, PGLYRP3, PALMD, CFAP144, ANXA9, TPO, GSTM5, TMEM54, CLCN6, GDF7, CACNA1S, ADAR, MRPL55, CWC22, MRPS9, PXDN, CR1, ADAM23, HSD3B2, CD58,
INPP5B, E2F6, WDR64, LELP1, KCNA10, STIL, GBP1, PRSS38, ARHGAP25, IL22RA1, TFCP2L1, NLRC4, NR5A2, SLC4A3, SIPA1L2, GABPB2, TLR5, CD160, TMEM50A, DR1, S100A11, KNCN, TMCO4, HES5, RALGPS2,
ITLN2, CENPF, TOE1, CAMK2N1, ANKRD13C, CD1C, SLC30A6, GLUL, LRRIQ3, CD1E, SLC25A34, TMEM201, PARS2, SLC27A3, ITGA6, LMO4, WARS2, POMC, PDE4B, PPP1R8, SYT14, TAS1R3, GPR88, GBP3, TNFSF18,
RAB3B, PHTF1, DPH5, SYT2, SELE, ZCCHC17, CAPN13, TNFSF4, PPIH, OR4F5, MYOM3, BMP10, KCNAB2, RASGRP3, HHAT, PSMB4, AHCYL1, ICMT, RGSL1, RBM8A, PIP5K1A, EXO1, C1D, ARHGEF4, SLC25A24,
CFH, TBX19, TTC13, RPAP2, USP48, CD1A, MACF1, LYPD1, AKR7A3, CACYBP, NHSL3, TDRD5, RIMS3, RLF, USP24, ZZZ3, AJAP1, TNFRSF25, RABGAP1L, MED8, KCNJ13, BEST4, CNKSR1, PSMD4, DOCK7,
MTOR, BTG2, MYT1L, PODN, YRDC, HPCAL4, GNAT2, UBXN2A, MAP2, B3GALNT2, MAP4K3, CYP4A22, ATAD3A, SAMD13, AMPD2, SOS1, OTUD3, FOXD2, MUTYH, MYBPHL, SPAG17, MRTO4, SLC35F5, CRP, S100A16,
FGGY, ZBTB7B, CALM2, NPPA, TDRD10, CYTIP, SSX2IP, DDOST, MAGI3, GPBP1L1, DFFB, HAX1, MMADHC, ADORA1, AKIRIN1, ACYP2, RNASEH1, ST7L, TTLL7, HHIPL2, EXOC6B, KCNK1, GTF2B, DNTTIP2, SRP9,
PROK1, PEX11B, DDI2, VAV3, MBOAT2, SMYD3, TTC27, TARDBP, SYCP1, UCHL5, CADM3, GALNT14, LHCGR, HSPB7, VTCN1, CKAP2L, UTS2, LHX8, AMY1A, RBP7, RNF186, PCSK9, LPGAT1, ROCK2, ESRRG,
CYB5R1, SFPQ, TMEM18, CDC20, LMX1A, PKN2, ELF3, UBE2U, SNTG2, SLC6A9, EEIG2, GALE, VASH2, CAP1, MTF1, PHC2, DMRTB1, DNAH14, VPS72, DDR2, TNFRSF9, TSSK3, FBXO2, PRAMEF22, TMCO2,
ZSCAN20, EFNA3, ELOVL1, CTSK, VPS45, FAM151A, ECHDC2, YY1AP1, CELA3B, DPT, IPO9, LDLRAD2, SLC9A4, ATP6V1G3, SRM, PRAMEF12, NEGR1, RPRD2, APCS, DUSP23, FHL2, SCNN1D, NPPB, CCDC30, PRKCZ,
HTR2B, CDA, RGS5, AHDC1, XPR1, RABGGTB, TMEM40, URB2, ARHGEF16, FGR, CCDC148, AKR7L, ZMPSTE24, GJA4, NTSR2, SPOCD1, LRRC52, PDZK1IP1, C1QB, GOLPH3L, ACVR1C, MEIS1, PADI1, TTLL10, NOL10,
RASSF5, EML4, G6PC2, TMEM177, ZNF281, ATP6V1C2, KCND3, ZYG11B, YTHDF2, IGSF3, FAM110C, QSOX1, STRN, OPTC, PYHIN1, ST6GALNAC5, PPIAL4C, FAM167B, DGUOK, RWDD3, FOXJ3, CASZ1, KDM1A, EPHB2, LRRC40,
APLF, DMAP1, PRKCE, SYTL1, ISG15, EXOSC10, POU3F3, TESK2, KLHL27, LYPLA2, MAEL, AQP10, NR4A2, AKT3, PRKAB2, ARF1, UBE4B, TFG, LSM10, LIMS1, MPP4, IER5, PDIK1L, RRP15, SLC16A1,
VIT, PRKACB, GDAP2, PLA2G2F, VAMP3, CCDC85A, WNT9A, PIGV, SKI, PRAMEF1, SNIP1, UBL4B, TMEM163, IRF2BP2, MMP23B, NPR1, TOR3A, KLHL17, PLOD1, PLA2G5, BCAR3, FNDC7, IL1R2, CSMD2, FOXN2,
PEA15, EPS8L3, EML6, XDH, FNBP1L, DCAF17, CLCA2, NBPF6, TMED5, ARHGEF19, TACSTD2, OR6Y1, C8A, HNRNPR, DISP1, CFHR2, GADD45A, MTF2, ZRANB3, FAM78B, LRRC8C, IWS1, BCAS2, LCE3C, ABCA4,
GRHL1, VWA1, CTNNBIP1, MRPL20, PANK4, IFI44, SNX27, TRNAU1AP, KTI12, PEX19, PAFAH2, KCNJ9, ENAH, MIER1, SORT1, ZMYM4, TSPAN2, SMC6, TP53BP2, LRRC8B, HNRNPU, GPR25, MRPL37, CR2, DUSP10,
DCDC2B, CD48, NOL9, LAMC2, CEP350, HIVEP3, PTP4A2, ACOT11, HSPG2, CEP170, RPS8, RYR2, MAP7D1, PRG4, ILDR2, TINAGL1, BCL10, DBI, OSBPL9, GUCA2B, SUSD4, UBXN11, SPRR2G, PPT1, PHF13,
ACTR2, VRK2, BOLA3, PRAMEF15, FBXO6, ZBTB17, NSL1, TAS1R2, ASXL2, NID1, F13B, PM20D1, ECE1, CRNN, NMNAT1, UQCRH, ZP4, CNIH3, MUL1, FSHR, ELAVL4, PRELP, EIF2B3, BARHL2, TRIM45,
KMO, IVNS1ABP, RNASEL, CRCT1, WDR3, SDC1, MECR, EBNA1BP2, BSND, TRNP1, TTF2, CCDC18, JMJD4, CELA2A, NUAK2, FLVCR1, ZBTB40, CELSR2, CR1L, DTL, CAPZA1, HMGN2, THAP3, PIK3R3, CYP4B1,
SLFNL1, COMMD1, TBC1D8, ZNF593, WNT3A, SH2D5, SERINC2, LRRTM4, ANP32E, ABCD3, LDLRAD1, CD247, UCK2, KLHL20, RPS27, LAPTM4A, LCK, TMEM9, C8B, FBXO42, ALLC, HTR6, IL12RB2, EXTL1, RGPD6,
RIMKLA, KIAA0319L, DAB1, DTNB, DENND1B, GPR153, CD46, DYSF, NMNAT2, SNRPE, TARBP1, GPR3, PLEKHM2, CLDN19, TSPAN1, PDPN, MCOLN2, CNR2, ODF2L, EPCAM, TAS1R1, RGS18, SH3BGRL3, CTBS, PKP1,
FABP3, TRIM43, ASPM, MTA3, ETV3, KCNH1, IFI6, OR10J1, VWA5B1, KIF14, ID3, RAD51AP2, DDX18, KCNA3, RGS7, TMCO1, ZNF644, INHBB, DENND2D, MCOLN3, TMEM69, TEKT2, RPE65, SSU72, SCMH1,
PLXNA2, CDK11A, SFN, ACTA1, MAP4K4, PLGLB1, LHFPL4, UBXN10, HYI, CD1D, TMEM52, VPS13D, PDE11A, SEC16B, NOC2L, GNB1, HTR1D, ADI1, LY9, KCNT2, RASAL2, ACTRT2, CLCNKB, EGLN1, KIAA0040,
IL19, HRNR, USH2A, PRDX6, MIB2, PUSL1, FAF1, AGTRAP, LGR6, EPHA8, CAPZB, HSD17B7, FBLIM1, RNF115, RD3, ST3GAL5, ATP13A2, CA6, GLIS1, TNFRSF8, ENSA, TFAP2E, TMEM131, KDM4A, NFIA,
RNF220, ZYG11A, USP1, ITGB3BP, TRIM62, PEAR1, FAM177B, PKDCC, SYT6, HMCN1, SPEN, STMN1, PLEK, FNDC5, ACBD3, GNG5, SLC20A1, SPRR3, SAMD11, C1QA, GJB4, KLHL21, CD53, SELL, MKNK1,
PPCS, CA14, ERI3, INSRR, KIF5C, F11R, NFASC, ATF6, MGAT5, PTPN22, DRC8, ZFYVE9, LAMC1, SH3GLB1, TRIM43B, HECTD3, RHOB, GLI2, DVL1, HES4, SNRNP40, DMRTA2, TOR1AIP1, CDC42, CREG2,
PLA2G2C, LRP8, RAD54L, PTGER3, CAPN8, TRIM63, PPP2R5A, ATP2B4, MAL, RGPD3, MNDA, DENND2C, FOXE3, SLAMF9, FCRL5, LRRN2, GPHRA, KIF26B, RPTN, NCDN, STK17B, CYP27C1, SRGAP2, SCN1A, TBX15,
MFSD2A, NEK7, DHX9, DNAJC11, S100A8, GRHL3, TAL1, DNAJC16, PAQR6, FN1, IFFO2, SMYD2, ATP1A1, MRPL33, DNAJC8, SLC30A2, NEXN, CSF1, CTTNBP2NL, ATAD2B, NECAP2, KLF17, OSCP1, ZBTB8A, ZNF436,
LRRC7, SLC30A1, TPRG1L, EPAS1, ACADM, HDAC1, MYCN, SLC2A7, SPTBN1, PADI2, ASAP2, CHRNB2, SMCP, OLFML2B, LCLAT1, EDEM3, CLCA4, HSD11B1, HES3, GIPC2, HS1BP3, RHOU, NADK, SH2D1B, IL23R,
HOOK1, GJB5, DDAH1, RGS1, KIF21B, SMG7, CACNA1E, PER3, RCC2, CRIPT, PPIE, FHAD1, QPCT, OXCT2, MAD2L2, TMEM53, SLC1A4, CAMK1G, F3, SASS6, LAPTM5, IKBKE, GAD1, TMEM59, RPS6KC1,
RUNX3, TRIM33, DDX20, LPIN1, POGZ, SESN2, KIAA1614, ZMYM1, CCDC28B, ITSN2, GPR157, ARHGEF10L, HFM1, UBE2J2, SLC25A33, MTMR11, SLC1A7, OAZ3, NASP, KIF17, NME7, CYB5R5, HS2ST1, CHIA, RRAGC,
PABPC4, DNAJC10, GJB3, EIF1B, ECM1, PEF1, ATP6V0B, CYP2J2, QTMAN, FASLG, CTH, RCC1, NCAPH, KIAA2013, RPL11, GPR52, CYP4A11, CLIP4, KIFAP3, TSLIG1, CD52, FAM89A, SMAP2, DYNC2LI1, NPL,
PHGDH, DPYD, ASH1L, PROX1, LUZP1, MARK1, ITPKB, MORN1, RHBDD1, PADI3, CD164L2, AGRN, RAB1A, BRDT, ASTN1, NGF, FAM20B, YWHAQ, GABRD, EXTL2, PSMB2, UBIAD1, MRPL35, NBPF14, FCGR2A,
SLC30A10, E2F2, MATN1, CLSTN1, RCOR3, HORMAD1, MANEAL, TGFBR3, EFHD2, SCYL3, NTRK1, MAN1A2, CELA2B, MMEL1, PTPRU, EPS15, LRPPRC, TMEM51, PRDM2, EIF5B, TMEM39B, STX6, PAPOLG, TCHHL1, CASP9,
MEAF6, MSH4, PIK3CD, MAT2A, EHBP1, CREG1, CDK15, TIMCC, PAX7, BMP8A, IQGAP3, OR10Z1, SPATA21, ZSWIM5, FCRL3, KIF2C, PBX1, LCE6A, TNNI1, PPIAL4G, CEPT1, ADAM30, INTS7, EDN2, AKNAD1,
TRIB2, NBL1, GMEB1, KCNN3, GOLGB1, PLA2G2A, MSH2, CTSS, BTBD19, DBT, DEGS1, MAST2, CHD5, PGD, CCDC27, RPA2, FHL3, FAHD2B, PRAMEF10, ARTN, PDIA6, PLCH2, HP1BP3, DCAF6, GRIK3,
TCEA3, LBR, DHDDS, MFAP2, TADA1, OSR1, COPS8, DPYSL5, MRPS15, SSBP3, HAO2, DIO1, RTN4, LEPROT, LPAR3, FCRL4, EVI5, OTOF, GSTM3, PPIAL4E, PLEKHO1, HS6ST1, TRIM67, CAPN2, ZNF684,
TUFT1, TNNI3K, KYNU, TXLNA, PRPF3, HES2, NUP210L, MARCKSL1, CSDE1, CDC7, CLCNKA, EDARADD, SPATA1, GUCA2A, ZNF683, EXOC8, ALPL, EYA3, CDCP2, GBP6, FLG2, CCDC24, AGL, WDR26, NBPF15,
HMGCS2, ELK4, CYP1B1, BEND5, DNASE2B, STK40, GATAD2B, AMY1C, OLFML3, BCL2L15, LRIG2, PSME4, SLAMF6, LIN9, DNAJB4, RPS6KA1, PLD5, FAM131C, MGST3, PPP3R1, IFT25, PINK1, REL, ENO1, DIRAS3,
GPR137B, TNFRSF1B, SRRM1, UROD, PADI4, GCC2, WDR47, CTRC, RAB4A, RCAN3, CRYZ, OPRD1, PTPN13, WNT4, LRRC8D, MAN1C1, RBM34, RNF2, OR6K6, BTF3L4, ACTN2, TMEM125, XCL1, SLC16A4, ALDH4A1,
UPP2, ITM2C, NPAS2, SSR2, PTAFR, LAMB3, ACOT7, B4GALT2, GPR161, FMN2, MYO7B, SELP, FAM161A, LRRC41, CAMTA1, SF3A3, IFI16, CITED4, MFN2, JAK1, NEK2, KCNC4, AGMAT, HNRNPCL1, TTC32,
CDC42BPA, VSNL1, ARNT, POLE4, PUM1, CYP4Z1, HPCAL1, TMEM278, SFT2D2, RC3H1, NRXN1, C4BPA, GNL2, GNG12, SHE, PLB1, TNFRSF4, DHCR24, NPHS2, RAB3GAP2, CD2, SLC5A9, TTC21B, MAPKAPK2, PAQR7,
LRRC39, PLEKHG5, NEURL3, TRAPPC3, MED18, PRAMEF6, RPL5, CD84, NCKAP5, TNR, RNF207, PDHB, F5, SLC35A3, LTBP1, B3GALT6, CRB1, HPCA, ZDHHC18, DCLRE1B, NDUFS5, ZBTB48, PDZK1, CALML6, BATF3,
CD5L, CHIT1, LYST, OLFM3, ZMYND12, SLC44A3, SPATA6, YIPF1, SIKE1, POMGNT1, KCMF1, EIF4G3, RSPO1, MYSM1, ESPN, PTGS2, SCP2, ZFP36L2, RGS21, MEF2D, GPN2, RBMXL1, DRAM2, OR6N2, CELA3A,
KCTD3, COL16A1, STXBP3, PADI6, IGSF21, YPEL5, ATP1B1, HADHB, FOSL2, TGFB2, LHX4, PTGFRN, PTPRF, HNMT, PRKAA2, GNG4, ATG4C, MYO3B, RAB11FIP5, PLGLB2, ZNHIT6, FBXO44, PEX10, OR10K2, TNFRSF14,
NAT8, LMNA, PGBD5, OR4F3, MAP1LC3C, RCSD1, KCNK12, RMND5A, TSGA10, NUCKS1, TNFRSF18, ASB17, PDK1, CMPK1, SLC22A15, MSH6, WDTC1, YBX1, SYNC, LHX9, BTBD8, FUBP1, TNNT2, SYF2, MTX2,
CGN, THEM4, MXRA8, GJA9, PPM1B, PRMT6, CTSE, HSD3B1, GPR37L1, NT5C1B, RAP1GAP, PIGC, UGP2, ADAMTSL4, FMO4, SPOPL, HAAO, AKR1A1, CHRNA1, HPDL, TARS2, RPF1, SPRR2F, FAM163A, EMX1,
MYOC, KANK4, FEZ2, LIN28A, ST6GALNAC3, NUF2, SRBD1, TXNDC12, ATAD3C, CYP4X1, STK39, ST3GAL3, GPHRB, SEC22B, XKR8, CNN3, TSEN15, MEGF6, TOR1AIP2, SLAMF1, INPP4A, TMEM167B, ARHGAP29, TMEM82, PTCH2,
PPP1R12B, ANGPTL1, PRRX1, SPSB1, CDKN2C, MSTO1, MAP3K6, TTC39A, UBR4, FAAH, EIF3I, PARK7, ACTL8, PRAMEF17, TNS1, KCNK2, AMY2A, S100A7, UHMK1, CC2D1B, RXRG, SERPINC1, ODC1, NCF2, CAPN9,
DISC1, RHCE, SLC30A7, RSBN1, VAMP4, GJA5, SHISA4, RNF11, TSHB, CLIC4, ITLN1, ALG6, CMPK2, SLC26A9, ABL2, HLX, PSEN2, MAPRE3, ZNF648, TMEM17, BMP8B, POU2F1, FBXO28, OBSCN, PELI1,
FAM76A, OVGP1, OMA1, DNAJC6, NT5C1A, IFI44L, TET3, RNF19B, PGM1, DSTYK, PRDM16, NIPAL3, SLC44A5, CRTC2, LYPLAL1, IL10, GPATCH3, FCGR1A, KIF1B, GLMN, GTF3C3, NBPF4, AK5, IL12A, CLCA1,
LARS2, ARHGEF11, GORAB, OR10R2, LDLRAP1, TLK1, CHRNA9, ASAP3, NENF, NOTCH2, MASP2, TMEM200B, AVPR1B, COX7A2L, NSUN4, SNX7, FCRL2, LRRC42, ZNF678, PARP1, LCE5A, GREB1, TMCC2, CNTN2, CTLA4,
KLHL29, PRAMEF19, ALK, STX12, KIDINS220, KLF7, KCNQ4, GNAI3, EPHA2, PIGK, PAPPA2, TBCE, ZNF362, S100A10, CACHD1, ADCY10, ZNF697, AKR7A2, CLSPN, FMOD, WDR35, VHLL, RAVER2, POGK, DFFA,
ANGPTL7, GCLM, GFI1, IL20, CHI3L2, TMEM81, RBBP5, CD28, MPZL1, GJA8, ETV3L, FAM43B, PLA2G2D, NRAS, ZNF687, HCRTR1, HEYL, BSDC1, GORASP2, S1PR1, CDCA8, NCOA1, HK2, FH, H6PD,
SLC35F3, RPL22, FOXD3, GPA33, AK2, SLC45A1, ATAD3B, NBPF3, CHML, APOBEC4, FLG, CDC42EP3, FUCA1, JUN, PRKD3, ZBTB8B, ATP8B2, ACAP3, RHD, S100PBP, HEATR5B, COL24A1, TM2D1, FRRS1, CD55,
SULT1C3, ACBD6, MPL, GPSM2, NTNG1, COL8A2, EPB41, SOX13, GALNT2, CROCC, CORT, C1QC, IGFN1, L1TD1, DPH2, COG2, DEPDC1, AMPD1, NBPF10, THADA, SERTAD4, RGS13, THRAP3, DNAH6, REV1,
TRIT1, MSGN1, MIA3, PIGM, PRDX1, AADACL4, TMEM61, SEMA6C, WDSUB1, RHBDL2, PLEKHN1, ATPAF1, RFX5, SDC3, THEM5, COL9A2, PRAMEF11, ARID1A, DMBX1, AURKAIP1, CCT3, KLHL23, PMVK, KCNK3, SDF4,
MTHFR, NBPF1, VCAM1, CCR3, ADCY3, EPHX4, SLC9A1, POU3F1, TTC4, SDHB, WASF2, RNF187, RAPH1, HEATR1, WLS, SOAT1, PIK3C2B, RBM43, SYDE2, OR10T2, ROR1, RANBP2, AADACL3, DLGAP3, ADORA3,
NKAIN1, GBP5, SMPDL3B, NPHP4, VWA3B, OR6K2, ARID4B, KPNA6, SLC19A2, PEX14, CCDC17, B3GNT2, CDC14A, ALG14, NR0B2, SOX11, PLA2G4A, RGS2, LBH, CELF3, TIPRL, HMGB4, CSF3R, NFYC, TAF1B,
ANGPTL3, AMY1B, MFSD6, SLC35D1, EIF2AK3, GYPC, CD101, CLCC1, VANGL1, CATSPER4, DNM3, ERRFI1, PDE4DIP, FCER1A, ACP6, LEMD1, SLC2A1, GBP4, ZNF326, KCNF1, TP73, PPIAL4D, GBP7, CDK11B, NHLH2,
TYW3, UBE2T, MMACHC, TAF12, NAV1, VANGL2, PRAMEF14, KLHDC7A, DNMT3A, SETDB1, NUDC, TDRKH, GPATCH2, RAP1A, PRAMEF20, ZMYM6, ITGB1BP1, PLA2G2E, OR10J5, TIE1, AGBL4, ZC3H12A, SEMA4F, GALNT3, PRPF38A,
PTBP2, RGS4, WNT2B, MIXL1, FMO3, RUMY4, SELENBP1, RUMY2, DHRS3, LZIC, SPRR2E, RAB42, HIPK1, EHD3, RGS8, ZNF691, AIM2, DCAF8, PROKR1, S100A6, EPHA10, ADAM17, GSTM1, CPT2, ETAA1,
KDM5B, CHRM3, SLC2A5, S100A3, CNTNAP5, RBBP4, RER1, GON4L, USP33, ZRANB2, SGIP1, XCL2, INSL5, TNN, PHACTR4, PNRC2, PSRC1, MIIP, OXER1, SUPT7L, RERE, AHCTF1, SLC6A17, OSBPL6, CASQ2,
DNALI1, MAGOH, TRIM11, SIX3, OTUD7B, TTC22, GPX7, CD34, SIX2, MYCBP, GBP2, IL6R, FMO2, CENPL, SERBP1, UQCRHL, SUMO1, PTGFR, LRRC47, KHDRBS1, COL11A1, PTPRC

Study: PMID:21746931
